Gene set: SART1
Organism: Homo sapiens
Source: Harmonizome dataset MSigDB Cancer Gene Co-expression Modules
Set type: co-expressed gene
Association: gene-gene associations by co-expression of genes across collections of microarray samples
Measurement: gene expression by microarray or RNA-seq
squamous cell carcinoma antigen recognized by T cells. This gene encodes two proteins, the SART1(800) protein expressed in the nucleus of the majority of proliferating cells, and the SART1(259) protein expressed in the cytosol of epithelial cancers. The SART1(259) protein is translated by the mechanism of -1 frameshifting during posttranscriptional regulation; its full-length sequence is not published yet. The two encoded proteins are thought to be involved in the regulation of proliferation. Both proteins have tumor-rejection antigens. The SART1(259) protein possesses tumor epitopes capable of inducing HLA-A2402-restricted cytotoxic T lymphocytes in cancer patients. This SART1(259) antigen may be useful in specific immunotherapy for cancer patients and may serve as a paradigmatic tool for the diagnosis and treatment of patients with atopy. The SART1(259) protein is found to be essential for the recruitment of the tri-snRNP to the pre-spliceosome in the spliceosome assembly pathway. [provided by RefSeq, Jul 2008] (NCBI Entrez Gene Database, 9092)
Link: http://www.broadinstitute.org/gsea/msigdb/cards/MORF_SART1

Genes (63):
ACP1, ANP32B, BCL7B, CCT7, CLIC1, COX4I1, DDX39A, DDX49, DHX38, DRG1, EEF1D, EEF2, EIF3M, EIF4A1, EIF4G2, FAM168B, FAU, GDI2, H3-3A, HDGF, HNRNPA1, HNRNPC, HNRNPK, HNRNPUL1, HSP90AA1,
HUWE1, IDH3B, LSM14A, MRPL23, MRPL9, NACA, NUCLEOLIN, PCBP2, PSMB1, PSMB3, PUF60, RALY, RNPS1, RPL10A, RPL18, RPL21, RPL24, RPL30, RPL6, RPLP2, RPS12, RPS27A, RPS6, SART1, SLC25A3,
SLC25A6, SRP14, STRAP, SUMO2, SUMO3, TIAL1, U2AF1, UBE2I, UBE2L3, UQCRFS1, USP22, YWHAZ, ZC3H15
